# Giant Cell Glioblastoma

Organism: Homo sapiens
Source: Enrichr library DisGeNET
Set type: genes associated with a disease
Resource: https://www.disgenet.org

Genes (77):
- SEPTIN14
- APC (APC regulator of Wnt signaling pathway)
- AURKB (aurora kinase B)
- BCHE (butyrylcholinesterase)
- BHLHE40 (basic helix-loop-helix family member e40)
- BMI1 (BMI1 proto-oncogene, polycomb ring finger)
- BRAF (B-Raf proto-oncogene, serine/threonine kinase)
- BRD2 (bromodomain containing 2)
- BRD4 (bromodomain containing 4)
- BUB1 (BUB1 mitotic checkpoint serine/threonine kinase)
- CD9 (CD9 molecule)
- CDK6 (cyclin dependent kinase 6)
- CHI3L1 (chitinase 3 like 1)
- CSTA (cystatin A)
- CSTB (cystatin B)
- CTNND2 (catenin delta 2)
- CTSB (cathepsin B)
- CTSK (cathepsin K)
- CXCL8 (C-X-C motif chemokine ligand 8)
- DUSP6 (dual specificity phosphatase 6)
- EGF (epidermal growth factor)
- EGFR (epidermal growth factor receptor)
- FAT1 (FAT atypical cadherin 1)
- FGFR1 (fibroblast growth factor receptor 1)
- FGFR3 (fibroblast growth factor receptor 3)
- FN1 (fibronectin 1)
- FOSL2 (FOS like 2, AP-1 transcription factor subunit)
- GDNF (glial cell derived neurotrophic factor)
- GSTT1 (glutathione S-transferase theta 1)
- H2AX (H2A.X variant histone)
- H3-3A (H3.3 histone A)
- H3C2 (H3 clustered histone 2)
- HES1 (hes family bHLH transcription factor 1)
- HEY1 (hes related family bHLH transcription factor with YRPW motif 1)
- HIF1A (hypoxia inducible factor 1 subunit alpha)
- IDH1 (isocitrate dehydrogenase (NADP(+)) 1)
- IFNA2 (interferon alpha 2)
- IL1B (interleukin 1 beta)
- IL2 (interleukin 2)
- JAG1 (jagged canonical Notch ligand 1)
- JAG2 (jagged canonical Notch ligand 2)
- LTBP4 (latent transforming growth factor beta binding protein 4)
- LZTR1 (leucine zipper like post translational regulator 1)
- MDM4 (MDM4 regulator of p53)
- MET (MET proto-oncogene, receptor tyrosine kinase)
- MGMT (O-6-methylguanine-DNA methyltransferase)
- MMP2 (matrix metallopeptidase 2)
- MMP9 (matrix metallopeptidase 9)
- MYC (MYC proto-oncogene, bHLH transcription factor)
- NCOR1 (nuclear receptor corepressor 1)
- NDRG1 (N-myc downstream regulated 1)
- NF1 (neurofibromin 1)
- NFKBIA (NFKB inhibitor alpha)
- NOTCH1 (notch receptor 1)
- NOTCH2 (notch receptor 2)
- NOTCH3 (notch receptor 3)
- PIM1 (Pim-1 proto-oncogene, serine/threonine kinase)
- PML (PML nuclear body scaffold)
- POLK (DNA polymerase kappa)
- PPARG (peroxisome proliferator activated receptor gamma)
- PRKN (parkin RBR E3 ubiquitin protein ligase)
- PROM1 (prominin 1)
- PTEN (phosphatase and tensin homolog)
- PTK2 (protein tyrosine kinase 2)
- RECK (reversion inducing cysteine rich protein with kazal motifs)
- RUNX1 (RUNX family transcription factor 1)
- RUNX3 (RUNX family transcription factor 3)
- SUZ12 (SUZ12 polycomb repressive complex 2 subunit)
- TACC1 (transforming acidic coiled-coil containing protein 1)
- TACC3 (transforming acidic coiled-coil containing protein 3)
- TES (testin LIM domain protein)
- TGM2 (transglutaminase 2)
- TNFSF10 (TNF superfamily member 10)
- TP53 (tumor protein p53)
- VEGFA (vascular endothelial growth factor A)
- WT1 (WT1 transcription factor)
- ZBTB7A (zinc finger and BTB domain containing 7A)
